regulation of osteoblast differentiation
Danio rerio, ZFIN single-gene phenotypes, by affected structure or process

Any process that modulates the frequency, rate or extent of osteoblast differentiation.

Identifier: GO:0045667
Parent terms: is a regulation of cell differentiation
Regulates: regulates osteoblast differentiation
Aspect: biological process

Genes whose perturbation gives this phenotype (1):
- bmp6 (bone morphogenetic protein 6): (decreased process quality) bmp6<hj2/hj2> ZDB-PUB-220602-13
